# GAGGGUG

Organism: Homo sapiens
Source: miEAA, miRBase Seed family mature

microRNAs (1):
hsa-miR-6804-5p
